# Nose Diseases

Organism: Homo sapiens
Source: DisGeNET, all sources
Class: Disease or Syndrome

Score below 0.1, mostly text-mined (14):
TNFRSF8, CRP, FN1, IL4, IL5, MT-CO1, MT-CO2, SLC26A4, PTGS1, PTGS2, SPARC, SPP1, POSTN, MTCO2P12

UMLS: C0028432
